Organism: Homo sapiens
Source: Enrichr library Reactome Pathways 2024
Set type: genes taking part in a curated pathway
Resource: https://reactome.org/download-data

Genes (9):
- ACSM1 (acyl-CoA synthetase medium chain family member 1)
- GLYATL3 (glycine-N-acyltransferase like 3)
- GLYAT (glycine-N-acyltransferase)
- ACSM5 (acyl-CoA synthetase medium chain family member 5)
- ACSM2A (acyl-CoA synthetase medium chain family member 2A)
- ACSM4 (acyl-CoA synthetase medium chain family member 4)
- GLYATL2 (glycine-N-acyltransferase like 2)
- ACSM2B (acyl-CoA synthetase medium chain family member 2B)
- GLYATL1 (glycine-N-acyltransferase like 1)

Set: Amino Acid Conjugation
